Organism: Homo sapiens
Source: miEAA, GO Annotations indirect mature

microRNAs (10):
- hsa-let-7a-5p
- hsa-let-7g-5p
- hsa-miR-1-3p
- hsa-miR-140-3p
- hsa-miR-200b-3p
- hsa-miR-200c-3p
- hsa-miR-218-5p
- hsa-miR-26b-5p
- hsa-miR-335-5p
- hsa-miR-615-3p

microRNA set: negative regulation of monocyte activation (GO:0150102)
